# FOXL1 (forkhead box L1)

Organism: Homo sapiens
Source: DoRothEA, low-confidence levels D and E
Confidence scale: A (highest, curated) to E (lowest, predicted from motifs or co-expression)

Confidence E, positive mode of regulation (659):
EPS15L1, HTR4, UBR4, OCA2, PPP2R2B, BTBD10, DNAH2, BMP4, SLC16A11, KLRG1, GAS2, TLE5, JPH2, CEP76, PDLIM3, CTNNA3, AKR1C1, TRIM34, TANGO2, TIGD7, SPEG, LYPLA2, BCLAF3, RNF182, TUB,
HEY2, TRDMT1, NRL, MFGE8, ATF7IP2, PLCL2, TMEM9B, IL5RA, KLHL30, HAPLN3, CFD, CD9, ZNF141, ALOX12, NOC2L, MYH11, CCDC144A, NPHP4, DENND3, RPS4Y1, UHRF2, FHL5, CPNE9, ACSM2A, PGF,
SERPINB6, CHD5, PLS3, FOXC1, SPECC1, SERPIND1, NTRK2, DGKB, SCUBE3, PRSS23, MYH2, AOC3, MYO3A, PPARG, SEC61A2, ANTXR1, LAYN, CASQ2, ANKRD34C, DNAJC16, TAS2R14, CFAP45, PPFIA2, CALD1, SYCP2L,
MAP1B, ACTN1, HSPB7, ATP10A, ARL8B, PLA2G2A, CLTRN, TNPO2, CTHRC1, HAPLN1, WDR35, PLEKHG5, SLCO1A2, MED15, SPATA6L, MRPS25, SPSB3, ICA1, ELAC2, NET1, FBXO25, GLYR1, CXCL14, CCN2, NTRK3,
EIF3B, TRIB3, NPIPA5, POLN, EPN2, PTPRS, NAP1L3, SOX13, FRMD4A, OR51E2, C1QTNF7, WSCD1, SSTR5, CCN3, CYP4F11, DHRS7C, SOX12, PDGFRB, KCNIP4, MAP3K7CL, PRUNE2, PDE3A, EPB41L3, CACNB2, EMILIN1,
ERCC4, ACTA2, PRDM16, RLN1, FGD5, C1orf198, DCBLD1, ABR, MRC2, OR11G2, ZNF343, MTRNR2L4, AJUBA, HRC, POSTN, MYOZ1, LDB3, CPE, NLGN4X, NDUFA9, FAM181B, IFNE, SLC22A3, GLDN, MIPEP,
ATAD3A, COL4A2, TPD52L3, COMP, RIOK1, ZNF853, DECR2, EDN1, FLNA, LDB2, TIPE3, PALLD, TSPAN8, INSL4, ACAN, ZNF726, RTBDN, RPGRIP1, TMEM176A, ATP8B1, MFAP4, ACTC1, PDCD1LG2, JAM3, RGS5,
BNC2, GNA12, PRNP, ADI1, RNF31, EIF2AK1, RALGAPA2, KAZALD1, ADGRA3, THAP7, ALKAL2, ASB2, P2RX1, WDR90, TRIM16, COL14A1, HBE1, SDCBP2, NXPH1, TNFSF14, NIBAN1, TEKT3, CACNA1C, ACE2, OR51F1,
PDLIM7, SWAP70, MYO1D, DAZAP1, SH2D4A, HRH1, GHRL, RBPMS2, CLMN, ENHO, EPHA3, TMCO4, ITFG2, ALDH4A1, IRAG1, ITGA6, C1QTNF2, HTR1B, CLEC2A, PTPN3, FDFT1, MYLK, MID1, CYP2R1, OR52L1,
RERGL, PSD3, LINGO1, ALDH3A1, INHBA, PDGFA, TBX18, SLC26A10P, HAUS7, HAO1, SCN3A, STAM, DACT3, LBH, FCHO1, MRPL36, PHKA2, LMOD1, CSPG4, DPYSL3, DENND5A, CDC50B, STAC2, RAD51AP2, TNS1,
NOTCH3, MICAL2, KCNQ1, TUBGCP5, RFX3, UNC5C, PIWIL2, JUNB, MIIP, NUP42, FKBP8, AK5, TMEM240, BEND7, OR51M1, SMARCA2, KANK1, SH3KBP1, SMG1, ITPR1, GLI1, PLGRKT, SLC67A1, BMP5, NPY1R,
PRR23D1, MGP, MCAM, TRPA1, EFHD1, TUBB8, GPR108, SH3YL1, PLN, WNT4, BMP2, RERG, PLCB1, AP1S2, CRIM1, ZNF536, TRIM16L, MACROD2, EIF4G3, PI16, MYOZ3, RPS6KA3, ERRFI1, EEF1E1, PPFIBP2,
LRRC10B, BTBD3, RLN2, KDM4C, LGR6, ART1, WWP2, EPHX3, NPIPB5, CYP4F3, XRN2, CDH13, MSC, CDH6, TRIO, PRKAR1B, NFIX, CFH, ACTG2, SYNJ2, CAGE1, HPCAL1, TNC, ADRA2C, PCDH10,
CMTM5, ZSWIM4, ZBTB14, ADGRL3, MMP28, SULF1, RPL11, LIPI, NCS1, ZMYM2, TNRC6A, GPC3, GALNT15, DACH1, CRB3, PRKCQ, ABAT, A2M, ITGA8, SLC35D4, IL33, EXT1, TBX2, HBG2, NPIPB3,
IL17B, MPRIP, MDS2, ACSM5, ANKH, DNAJC18, HRH2, SLC6A17, SUSD2, GPCPD1, OTULIN, H2AJ, BMAL1, ARHGAP21, USP47, GLP2R, MYO15A, MYL9, GYG2, SEC23B, MYO5C, TAS2R20, PLPP1, RAMP1, AP3D1,
SDHA, HACL1, GPRC5B, ZFX, SNAI2, TINAGL1, SLC47A1, LTBP2, SMAD3, NCOR1, NR2C2, PELI2, TRIB2, CSDC2, CLSTN1, TSHZ3, SGCA, SGCG, TMEM200A, FRK, TAGLN, ZDHHC13, RAF1, PLD2, NTHL1,
PTGER2, SCUBE1, ECRG4, EDNRA, DIO2, CNN1, CD320, PIGA, FN1, DNMT1, PCNA, CCDC3, ALOX15, B4GALNT3, TNNT3, SLC51B, ELF4, RRAD, DEAF1, ELN, EFHD2, SUN1, SOX5, NEBL, TNRC18,
GRIK3, SYNPO2, EPS8, DEFB1, WTIP, RIN2, HBA1, TAF1B, INSR, LAPTM4A, OR5P3, COL15A1, GABRA4, YBX3, DLGAP1, ART5, NTF3, RPS6, TSPAN4, TFAP4, TRABD2B, GALNT8, PSPC1, XK, ACOX3,
DKK3, PDIA5, FKBP7, RFTN1, FMOD, CDYL, NDN, TNK1, ZNG1A, ITGA3, PTGIS, NPNT, ITIH3, TTC39B, NUP98, FAM20C, LMCD1, GAS7, LDHA, NR1D2, SPON1, F13A1, NOP14, OR4Q3, KCNAB1,
KLF1, OVOL2, ABHD4, DEFB104A, MEIS3, E2F6, OR52J3, MPPE1, OR52I1, LRRC47, GDF15, KCNA5, PRL, CAV3, CSRP2, FBLIM1, ESAM, FAM131C, MAGI2, TWSG1, CDH18, FBXL18, ASGR1, SUSD5, LSM4,
HDAC9, STK35, C12orf75, MAP7D2, SP8, FRMPD4, RGS7BP, TGIF1, PPEF1, SLIT3, ARHGAP6, MCM8, RBAK, OR51V1, CACNA1A, FUT8, ABCC9, SLC6A7, ANKRD28, WDR37, DHRS3, EDIL3, ABHD3, PITPNA, PTCH1,
PPP1R3C, TNP2, MINK1, B4GALNT1, ERC1, ARHGEF10L, TP73, SALL1, LPP, C1QTNF1, FAM221A, DGKG, ING4, WNT5B, JAG1, ASGR2, PDXDC1, NINJ2, KDM5A, PRND, RNF212B, TUBB4A, NDRG2, COL6A2, ADAMTS14,
SVIP, THSD4, NPIPA7, GNAL, FOCAD, ZNF85, GET4, DNAJB5, GPR176, TBC1D5, GLIS3, DES, STUM, MC2R, MYOCD, PROCR, FAM107B, STON2, PCYT1B, IGSF6, AGT, AKAP6, ITGA7, L3MBTL4, HS6ST3,
HBA2, ENDOD1, ADAP1, PEAR1, OR10A4, BMX, TNFRSF1A, ARSF, NSFL1C, ZNF676, TCF3, FOXC2, SPAG6, TPM2, MTUS1, IFT88, ECI2, BRD4, UBXN10, RCC2, ACOT7, HS3ST3A1, DNAH5, APOE, NUCB2,
PDK3, TMEM119, NPIPA1, VPS35L, ANO2, RCAN2, CSRP1, PTGDR2, PIGQ, SMOC2, FAM50B, AEBP1, NAPB, RASL12, KRTAP5-5, ALG1, SYTL2, FOXS1, OR10G3, APOO, KIZ, TEKT1, NUDT18, ADRA1D, SLC7A2,
COL18A1, AP5Z1, COL4A6, LTBP1, NPIPA3, ZBED5, KCNJ3, KCNMA1, PRRX2, CYP4X1, TMPRSS15, NAV2, MPDZ, TEX56P, FBXL16, THRB, PIP4K2A, FEZ1, ZNF213, IGFBP7, GZMB, LOX, NIPAL3, FRZB, KLF6,
KCNMB1, SOD3, LAMC3, BGN, C19orf53, HSH2D, GGT5, TBC1D14, CARNS1
